Organism: Homo sapiens
Source: DSigDB
Evidence: PubChem bioassay activity

Targets (12):
- IL1B (interleukin 1 beta)
- AR (androgen receptor): Potency 0.0009 uM; Potency 0.0022 uM; Potency 0.0106 uM; Ratio Potency (uM) 0.55611 uM
- TRHR (thyrotropin releasing hormone receptor)
- STAT1 (signal transducer and activator of transcription 1)
- NR3C1 (nuclear receptor subfamily 3 group C member 1): Ratio Potency (uM) 0.000691751 uM; Ratio Potency (uM) 0.00184214 uM; Ratio Potency (uM) 0.0056475 uM
- CFTR (CF transmembrane conductance regulator)
- CYP3A4 (cytochrome P450 family 3 subfamily A member 4): Potency 7.9433 uM
- AHR (aryl hydrocarbon receptor)
- ABCB1 (ATP binding cassette subfamily B member 1)
- MAP3K3 (mitogen-activated protein kinase kinase kinase 3)
- STAT3 (signal transducer and activator of transcription 3)
- NFE2L2 (NFE2 like bZIP transcription factor 2): Potency 30.669 uM; Ratio Potency (uM) 50.4574 uM; Potency 54.4827 uM

Compound: budesonide
